Organism: Homo sapiens
Source: Enrichr library Epigenomics Roadmap HM ChIP-seq
Set type: genes marked by a histone modification in a cell type, from ChIP-seq
Resource: http://www.roadmapepigenomics.org/

Genes (1315):
HMGCLL1, KIAA1549, VWF, IGFBP5, TTC39A, HCRTR2, UBXN10, PPP1R14D, CYTL1, VSIG2, GPR50, LEP, BARHL2, OR7A10, SPTBN4, DUSP15, GDAP1L1, APBB1IP, SOX12, SERP2, XYLT1, TCEAL1, SH3TC1, DAPK1, CYP2F2P,
CKM, CHST5, MYO1F, FGD3, AQP7P3, PPFIBP2, CHST10, FAM90A7, FBXL7, SLC13A5, BPI, LIMD2, PNLIPRP1, ACTN2, MOGAT1, ESRRG, PLVAP, PDE3A, OTOP1, LMOD1, VPREB1, FUT2BP, PRDM13, SYTL4, FUT4,
VWC2, SERPINB10, PRKCG, ATP12A, SNCAIP, AQP4, PHKA1, SDK1, SLC5A7, BMP8A, SPATA9, BAIAP2L2, STK31, RNASE12, CADM4, BCAN, LHX1, GGTLC2, GJA5, KRT27, CD34, EXOC3L2, MIR433, TRPV6, GATA1,
KCNE4, MAK, STOX1, DPF1, NUDT11, LBH, CD247, DCT, EFHC2, MIXL1, KRTAP10-6, PRRG3, LILRB2, RASSF5, KRTAP19-3, UGT2B17, SRPRB, VAV1, GRIK1, JDP2, ACHE, PRRT4, SPHKAP, ASCL1, TMPRSS9,
ACOT4, MYOCD, RNASE11, SCN8A, CSHL1, LILRB1, RASSF1, SCGB1C1, UGT2B28, PLAC9, CCDC85A, GP9, FGF4, DOCK10, IGFBP1, SLC9A2, KSR2, PTX4, PREX1, KCNB1, CDH11, DRD1, NAP1L3, GFRA3, MAGEA2,
CYP2F1, DHRS4L2, CHRM4, NKX2-8, EPHB6, PKN1, SLC34A2, GBGT1, MIR670, DCAF12L2, NRG3, NEUROD1, CDH23, DMGDH, DPYSL2, ADRB1, OR2J3, KCNG3, SEMA6D, AGBL4, FAM90A12, EPHA5, NKX6-3, ITGB3, FAM3D,
FAM107B, CYS1, MYH14, USP44, GLUD2, RAB39A, ERBB4, ADORA2A, TYMP, KCNB2, UNC80, SEZ6L2, IFNA16, MAGEA9, GPRIN3, CST7, GPM6A, PRDM11, SHH, LILRA4, COL12A1, GPC3, HPDL, CDC14C, KRTAP10-12,
KCNQ5, KRTAP10-1, KLHL13, FUT9, PODXL, SPESP1, FAM90A23, CTCFL, ZNF280B, ACAP1, ADAMTS3, VSIG8, SLC4A4, E2F2, KLHL34, RAB42, OLFM3, CXCR4, C1QTNF9, S1PR4, SLC2A14, HPSE2, RAMP2, TLR9, SLC6A19,
NLRC3, DRD5, ATP2B2, TSHR, LY86, RBM20, GGTLC3, NAP1L2, TMEM132D, NCAM2, RASGRP1, ABCG8, KRT79, MT2A, RBPJL, SSTR4, PTCHD1, DUSP2, FCGBP, PRPS1L1, NKG7, KLF2, CALCA, DCX, ELOVL3,
TBC1D1, DACT2, KRTAP5-7, GRIK5, KRTAP10-5, SMAD3, MST1, TRPM1, PTGER2, ZFP3, CLDN7, PLLP, SNX32, PRR23B, RP2, CTHRC1, ARHGAP44, KRTAP10-9, MEI1, CNTNAP4, DGKG, MFSD2B, TNFRSF9, TNFRSF10C, SLC22A23,
NPFFR1, C1QL1, ISLR2, ZG16B, RAMP1, FNDC1, PLAGL1, ELMO1, RND2, IFNA21, NPY5R, TRIM54, CILP, LSAMP, KAZN, KRTAP9-8, MAP1B, CHST7, OR7A17, ST8SIA1, MIR489, RFPL1, SEZ6L, MSC, SCNN1G,
FBXO39, TMEM177, RNF2, L3MBTL4, FAM135B, LIPG, ANPEP, IL17RC, SOX3, ENPEP, NPY, RAB9B, MIR184, MYLK3, CACNG3, UGT2B10, MAP6, ARHGEF25, INPP5D, IGFL3, TAS2R39, B3GAT2, PPM1H, LTBP2, TNMD,
RBM24, ACVR1C, GPR143, GLRA1, CBX7, IFNA8, PDE4B, GIPC2, S100A7A, PAQR5, CCDC13, CYP24A1, NTS, LILRA1, PHF8, STK32A, WNT6, BMPR1B, CMPK2, CIDEA, SLC22A3, LCE1C, UGT2B7, PDIA2, F2R,
TF, PLCB4, RRAGB, FCRL5, ELN, R3HDML, KRTAP19-1, DLX4, KRTAP19-5, KRTAP10-2, PLIN2, SNX31, CNR1, OPRM1, LCE1E, NLGN4Y, CDH6, SDC3, REM1, KCNA5, ME3, CDO1, ENOX1, GALNTL6, SLC5A5,
CKMT2, ICAM1, SOWAHA, SIX6, ZDHHC15, FAM90A15, SLC5A4, PFKP, LCE1B, LGR6, CAMK1D, AKR7L, BMP6, SLC5A1, GATM, SLC16A12, IRF8, FAM90A27P, NR2E3, UGT2B15, CHRNB2, PTX3, C1QTNF9B, SLC26A9, C2CD4A,
EML6, CCR8, ANK1, TNFRSF10D, CUX2, SLC2A3, SCNN1B, ARK2C, MFAP3L, SCIN, SHISA9, ADAM11, NLGN3, SP9, TMEM164, KRTAP4-3, FAM181B, TMEM181, SLCO2A1, SP6, ABCA17P, KANK4, GH2, CNTN4, TMEM132C,
LONRF2, HSPB8, PDLIM3, ROR2, SPI1, FAM90A13, ADNP2, CNKSR2, MUC17, COL27A1, NRXN1, KRTAP10-11, TMPRSS2, RPS6KA3, ZDHHC19, IGFBPL1, TMEM47, ZCCHC13, FAM90A10, OR10H2, PAX1, CTSH, FAM90A18, PGK1, ABCB4,
ABHD12B, DYNC1I1, TRPC3, PIGZ, NPL, DHRS4, KIAA1210, TRIM61, MIR139, GALP, STMN3, FADS2, PRR23A, DLEU7, PRKX, DLEC1, CTPS2, PTPRD, IL17RB, RHPN1, MAGEA11, HUWE1, SNX16, KCP, HS3ST2,
IL12RB2, SLC35G6, SYNDIG1, PRIMA1, DAAM2, TNS1, BST1, SLC9A5, TMIE, GRM8, PALM3, SCN4A, TMEM163, CA8, GJB2, DCN, FAM90A14, RNF144A, CD3G, RAG1, RBP7, GPR63, TSPAN2, TCL1A, PCDH17,
NID2, SSTR2, GRM6, SCML2, TNFRSF18, CRYGD, CDC14B, HOXC12, AKR7A3, TRANK1, FAM90A24, HTRA3, ALDH2, FAM90A22, MEOX1, PCDH20, ATP9A, RGMA, CNGA3, KBTBD11, IGFL4, ATP8A1, FOXD4, VAX1, TEX13B,
SLC34A1, SHCBP1L, MDGA1, PRSS3P2, FCGRT, TOX2, ENO2, APBA1, ADAMTS19, ARHGAP20, DCLK1, SLCO2B1, MAGEA2B, SVEP1, GADL1, GRIK4, ANGPT4, COX4I2, TSR2, ALG1L2, SRSF12, LRGUK, CDH2, KRTAP13-4, CLDN11,
SUSD5, MAGEA3, MAGEA8, NINJ2, KCND1, KLHDC7B, KCNMB2, B3GNT4, SHANK1, CWH43, IL16, SHROOM4, FRMPD4, OXGR1, CYP2A6, AGTR1, MAGEA4, GPR150, PRTG, HIF3A, PTCH2, ST8SIA6, SLC35G4, SLC30A10, PNMA2,
GREM2, RET, KRTAP9-2, B3GALNT1, PCP4, ITPKA, ADARB2, PTPRT, AIF1L, RGS8, RGS6, NSUN7, IFITM1, GUCA2B, CRX, KCNH7, F11, CPT1C, DGAT2, DBNDD2, ABCG5, PRUNE2, LRRC3B, PLEKHA6, MPEG1,
WDR17, TRPA1, CMTM8, KRTAP10-8, ADCY2, PITX3, DAB1, EPHB2, FUT2, DGCR6L, SOWAHD, FAM47DP, AGMAT, SLC7A3, SLC6A5, KHDRBS2, CARTPT, SYT10, NXPH3, ACSL6, IFNA14, PCDHA2, CD99, SULT4A1, FOXD4L1,
LRRC34, FAM47C, PADI2, KISS1R, COBL, CAMK2N2, CADM1, ASB18, MIR187, CDH7, FAM3B, ATRNL1, ADAMTS16, CPVL, MYO5B, MAGEA1, MEX3D, GJA4, CHST6, FOXJ1, GNG13, DTX1, SH2D1A, MT1X, DUSP9,
STK33, AJAP1, SLC35F4, DLX1, PABPC4L, NKAIN3, FAM20A, GPR152, EMILIN2, IFNA17, CX3CL1, SLC35G3, GABRR3, WNK3, PPP1R14A, CECR2, RGS7, BEX2, FOXD4L3, PLIN5, TP73, LRRC18, CHRND, WT1, RGL3,
SLC25A14, GLT1D1, CD72, BMP8B, HTR5A, OR2W1, EPO, S100A7P3, FOXD4L5, MTNR1B, HFM1, RAB11FIP4, SLC15A1, CHRFAM7A, SMO, ADAMTS1, UNC5D, VSIG10L, NPNT, LAYN, CRIP3, QPCT, ANKRD55, CRABP2, AKR7A2,
THBD, MAL, ADRB3, SMTNL1, NKAIN2, CYP2A13, CD93, NLGN4X, NOTCH3, GRM1, CLEC4E, IGDCC4, MAGEA6, MYB, SH3GL3, BIK, ZNF853, GNA14, BEND5, MSI1, HAMP, CPLX3, PLEKHA7, MLPH, IL17D,
ELOVL2, LDHAL6B, CLIC6, CBLN1, VIPR2, DRC5, TCF7, NETO1, B4GALNT2, IFITM3, FAM90A19, FAM90A9, RBM46, KCNE3, FCER2, GLDN, RTN4RL2, RFPL4A, UGT2B4, TTC7B, CTNNA3, PLTP, HAP1, SPON1, SOBP,
KRTAP9-4, MYO3A, CNFN, MAGEA10, GABRQ, KCNV1, ARHGEF3, PTGDS, OR8B8, PCDHB4, SORCS1, SOWAHB, TREX2, CHST9, UGT3A2, SARM1, CNTNAP2, PTH2R, SLC35D3, TEKT1, VSTM2B, TLR2, CYP1B1, ISM2, GPR179,
CLDN23, ATP6AP2, CEACAM21, EFNB3, MMP11, KRTAP4-5, F13A1, ACTL6B, GGT2P, IL1R2, TRPC5, ARHGEF10L, ZSCAN18, IFNA2, FCRL3, NKX2-5, UCMA, DACH1, MAGEA9B, RAB39B, PSMA8, MIR346, TCP10L, OR2J1, MMP23B,
CTLA4, TMEM200B, ALDH5A1, GAS7, OR10H1, PTPN5, KIAA1755, PKDREJ, GRAP2, PPM1L, CRNN, ATP6V1B1, DRD2, NPPC, SYCE1, TBX10, GJB6, PAQR9, HOXB1, MDGA2, CTTNBP2, MAGEB1, TCF23, SLC4A8, GLUD1,
MAB21L1, IGFBP3, GGT1, CH25H, ADAMTSL4, MAGEE1, ULBP3, KCNH4, MAGEB2, SGIP1, VASH1, TCEAL5, SLAIN1, MEFV, PLCB1, LILRB5, CLDN5, NR0B1, EBF1, KCNA4, LRCH2, SFRP5, TMEM220, HSPA2, DOCK2,
GRM7, KCNH8, SMC1B, FLT3, CD300LF, FAM90A16, SV2A, ATP6V0A4, SLC34A3, LIMCH1, IFNA4, KRTAP10-10, DPEP2, FOXD4L6, LRRN1, PARD3B, ASB10, BEST2, S100A7, BEX1, NRCAM, SLC6A11, SRD5A2, ARL5C, CLEC2D,
TSLP, MYL3, RCN3, STK32B, PDGFRA, TMEM150C, QPRT, KIRREL2, SEC14L3, BSPH1, ARMCX2, FN3K, FAM90A17, FAM163A, CHRNA7, HS3ST3A1, NT5C1A, KRTAP5-2, STX1B, SLC12A8, DPY19L2, LILRA6, CRCT1, RELN, THSD7A,
UCP2, TMEM233, COL3A1, MAGI2, PDGFRB, PPFIA2, GPC4, SLC24A3, RTN2, MAMLD1, KRTAP4-11, EDIL3, CYP27A1, COL25A1, OLIG2, CACNB2, HTR1B, MS4A13, LDHAL6A, OR3A1, SH2D7, CD248, TRMT2B, RNF180, ZDHHC22,
ZNF454, HTR3A, TACR3, ROBO2, KCNF1, FZD2, PCDHGA2, ZNF711, PIK3AP1, EPHA6, DYDC1, TSPYL3, RBM44, ST8SIA4, RAB33A, PRR23C, ATP13A4, FHL1, SHISA3, RASAL1, ZCCHC18, ELAVL4, ULBP1, LANCL3, FAM90A5,
PRKD1, ZNF804B, OR3A3, COL11A1, TCEAL3, RFX6, GGTLC1, ANXA6, GSC, RALYL, ZFP42, RASGRP4, CSH2, TRIM60, KRTAP5-10, FOXI2, BHLHE23, NPBWR1, ADM2, PRLR, ZIC3, LRRC10B, LRRFIP1, LILRA3, DCAF12L1,
CD7, MFSD6L, FRZB, MIR1251, MLXIPL, DGCR6, KRTAP9-9, CBLN2, CSH1, TBC1D8B, MAEL, GHR, KRT2, PGM5, PRPH, PAX3, OCLN, RANBP17, ITM2A, HUNK, DNAH9, SLC1A2, KRTAP9-7, KRTAP10-4, KRT82,
GRK1, IFNA6, FAM47B, PREX2, FGF13, RIC3, ADAMTS5, FOXD4L4, P2RX5, ZCCHC12, CXXC5, FZD10, TNFRSF10B, CNIH3, OLFM2, DPY19L2P1, MAP7D2, CELF3, YY2, LUM, HCN1, CCDC88C, PRKAG3, MST1L, CKB,
RFPL4AL1, IFNA1, CYP2S1, MS4A10, GAD2, IRX6, CPXM2, ADAMTS17, ETNK2, TLX2, SLC27A6, MIR431, ATOH7, TBXA2R, LRRC30, NPTXR, KCNIP4, PIEZO2, CRB1, PCDHAC2, MEST, CDON, GAB3, HOXC10, MYH15,
UGT2B11, TMEM26, FMOD, TCEA3, PIWIL2, NEFM, DAB2IP, IFNA5, KCNQ3, TMEM213, CAND2, S100B, FAM78A, LCN10, ELAVL3, PKD2L1, MIR211, CACNA2D2, IFNA7, RIBC2, PRSS2, PRSS1, TMEM229A, FRMD3, TRIM58,
OR10H5, TMEM45B, IFNA10, ANKDD1A, RFPL2, GLIPR2, BCAS1, SMOC2, TMEM239, AQP7, RGS7BP, IGFL2, PPFIA3, TBPL2, FGF23, MMP21, NPM2, DCC, TMEM61, RAB37, ULBP2, GREB1L, KRTAP13-1, PPP1R3G, TAAR5,
ABCA3, ICA1, FOXQ1, FAM90A26, PENK, CHL1, FMN2, ZSWIM5, FAM110B, DLGAP1, PDPN, LAMA4, CLVS2, CHRM1, FKBP4, NOS1, ANO5, CNTNAP5, PCDHGA6, GSC2, ST8SIA3, SLITRK2, SCGB1C2, SHC3, MRAP2,
IGLON5, SNX22, SLIT2, KRTAP13-2, MMP2, CNTN5, SFTPB, SLC16A2, SKAP1, MECOM, DPY19L2P2, GABRB2, AQP7B, UGT3A1, FAM90A20, PCOLCE2, SRRM4, SLC26A5, PRSS3, APBB1, OR2J2, CSDC2, FAM90A2P, SGCZ, ANKS4B,
SGSH, SHROOM2, TSGA10IP, ST6GAL2, NEFH, NLGN2, B3GNT9, BNIP3, GPR139, RPS6KA2, BMPER, SIGIRR, CLEC14A, INHBE, BSPRY, COL24A1, LIM2, SGCA, NID1, FBLL1, ZMAT4, CER1, DHRS4L1, KALRN, STXBP6,
APCDD1, BHMT2, GLB1L2, FBN2, DCLK3, GABRB1, FAM90A8, TMEM74, WFIKKN2, KCND3, CELF6, MAP2K3, RNF186, LCE1F, SLC15A3, ADAMTS7, CELF5, DIRAS1, CHST2, PDE10A, TDRD9, APEX2, CDYL2, ENPP6, RNF157,
CTNND2, DUOX1, LILRA2, CHDH, GRIN3A, AK7, GGT3P, TWIST1, RSPO2, MAGEA12, SLC27A2, CYYR1, CADPS, DPP6, PCDH10, VAV3, TRIM67, KCNH5, CX3CR1, CALHM1, F10, ANKRD33B, CDC42EP5, GH1, RFPL3,
TCF15, GNAO1, GABRA5, MYRIP, GPX7, LRRTM1, HLF, MIR1179, MATN3, PCDHGB2, RNF150, ALG1, LRRTM3, TBC1D30, MIR193A, SLITRK3, SASH3, PGLYRP4, SLC24A2, OR2B6, AK5, G0S2, AMIGO1, ABO, SNTG2,
SCARA3, RBPMS2, PTPRR, ESX1, MMP16, NUDT10, PGR, SV2B, PCDHA5, MAGEB4, TNFRSF10A, CALML5, KRTAP19-6, TMPRSS13, NEO1, TRPV2, FAM90A1, FLT1, PRKY, RGN, KLHL33, SHISA6, EDA, RNF182, SP7,
ZPBP, PODXL2, LRFN5, EPB41L3, SLC5A11, BNC2, SLC26A11, BCL6B, LAMP5, MOGAT2, C1QL3, CHAD, LMX1A, EPHA10, FOXI3, XPNPEP2, PIP5K1B, LRRC38, HAS1, SLC35G5, SAMD14, CYP2A7, BMP3, LHCGR, GRHL1,
HES3, DNMT3B, FGR, SPOCK3, IFNA13, MPV17L, KRTAP9-6, IGFN1, COLEC12, L1TD1, KCNN2, ALX3, KNDC1, SLC16A8, FAM47A, TEKTL1, TRIM36, LELP1, SLC46A2, PLCG2, DIP2C, KCNA1, SPIB, CDKL5, PAX9,
PRR18, PRSS33, KRTAP10-3, KIAA1217, OSM, HECW2, KRTAP9-3, BOLL, IRX3, MANEAL, UGT8, KLHL1, SLC1A1, DOK5, HSPA12A

Gene list: H3K27me3 Breast vHMEC
